microRNA set: MIR400
Species: Arabidopsis thaliana
Database: miEAA, miRBase Family precursor

microRNAs (1):
- ath-MIR400
